phosphatase activator activity
Aspergillus nidulans FGSC A4, Gene Ontology annotations

Binds to and increases the activity of a phosphatase.

Identifier: GO:0019211
Parent terms: is a enzyme activator activity; is a phosphatase regulator activity
Child terms with annotated genes: protein phosphatase activator activity (6)
Aspect: molecular function
Evidence codes: IEA electronic annotation

Genes annotated directly (2):
- rrd2: enables, IEA
- rrd1: enables, IEA

Further genes annotated to more specific terms (4):
- ANIA_05814 (protein jipA)
- ANIA_07750 (uncharacterized protein)
- ANIA_09467 (protein phosphatase 2A regulatory subunit RTS1)
- ANIA_10088 (putative protein phosphatase PP1 regulatory subunit Sds22)
